Organism: Homo sapiens
Source: Human Protein Atlas (part 1 of 2)

Genes (5263):
MTHFD1, UBE2M, SERPINB9, PPM1A, NAA10, CFAP410, EVC2, CCNL2, GAGE12D, C3orf38, CDC14B, DTX1, CNOT6, UTP14C, TRAM2, TXNL1, PGBD1, KRCC1, ZBTB48, PALD1, WDR53, NDRG3, LRRC2, RHOA, FAU,
PYDC2, MFGE8, PLA2G4A, FAM149B1, JMJD1C, CFAP298, CRABP2, AKR1C2, PLEKHO2, EIF3B, SKA3, XPA, ENSG00000268643, GDI2, RNASEH1, CRYZ, MOXD1, KCNS3, LIMD2, WDR77, KPNB1, CAPS, CORO1A, VDR, JMJD7-PLA2G4B,
CMAS, ABI2, EXTL2, LIMA1, ANXA1, DCPS, CDC45, OR6B2, HYLS1, TARS1, C4orf36, KRT20, KIF17, TRAPPC3, C6orf62, ERVFRD-1, ZNF614, GCK, PBDC1, ARPP19, PDZD2, PCDH11X, ZFP3, DTL, KIF11,
KLHL29, ZSWIM1, ACTR1B, TMEM50A, NUP188, MAML2, BIRC7, RNFT2, TTK, SH2D4A, C22orf31, MAP4K5, BBS5, MXI1, EIF3A, GNL3L, MOB3A, ITGB1BP2, CALML6, TAF7L, PTHLH, SNX32, NR2F2, MYPN, GSTM4,
KIF6, DCUN1D3, FNDC8, PDE9A, CYP3A7-CYP3A51P, TSPY2, HSPA5, CFAP119, PGM2, MCRIP1, KPLCE, BMPR1A, NUGGC, KIF3B, TAB3, PATJ, IMPDH1, ALDOA, MIF, NEFH, KLHL6, CLU, MOB1B, AAGAB, CSE1L,
TCF7L2, NKAPD1, PPP4R4, PRKD1, SPATA45, CAPNS2, DYRK3, PRRC2A, BEND4, PMS2, HEATR3, PGLS, OBSCN, SPAG8, KEL, NINL, CIAO2B, ARHGAP10, ARL6IP6, DDX60L, GLYATL1B, CACNA2D2, ATP12A, TSLIG3C, SELENOK,
RAB3IP, ANKS3, BICD2, STXBP3, INVS, CCDC82, RASSF8, DST, RNF181, FAM13A, ANKRD34A, PTPN23, RYK, SRA1, P2RX5, MCF2L2, CCDC175, NCF2, KRTCAP3, HSPA4, ENSG00000265118, LRRC37B, GALNS, UROD, TMEM214,
CHCHD1, SMAP1, BSPRY, HDAC7, EP300, ASPN, BMP2, ELAC1, SH3TC2, WDFY4, SYTL5, MAP3K20, BORA, MAS1L, IRF7, ARMC6, C1QL1, PYGB, CFAP36, STRN4, IL36G, SPATA13, LYPLA1, ELMOD1, ZBTB49,
AAMP, ERCC2, MARCHF10, LMBR1, FAM185A, RFPL4A, RAD51C, HROB, SHISAL1, PADI3, KPNA6, ANKRD50, SCAPER, RSRC2, CAND1, FABP4, DUSP28, AGFG2, CCN3, RACK1, HELB, LENG8, SDS, UBE2D1, HECW1,
BX664615.2, NUAK2, DNAJC2, LRRC4C, PELI2, AMZ2, LMO4, CSPG5, GATA5, PCDHGA1, NOD2, INPPL1, PLEKHA2, ERRFI1, PTK2, SLC25A37, MTAP, COPS3, ZNF581, PLK2, FABP7, CEP68, REST, METRN, FTCD,
MAP1LC3A, UTP11, SYNPR, BPIFB4, ADAMTSL4, NUDT4, PADI1, ANKRD36, MAP2K3, MLLT10, KLHL15, IL10RA, PREX1, RAB3GAP2, NHLRC1, BRD10, NRSN2, UBE2C, P2RY2, TBC1D13, TSR2, RABL6, MON1B, SMIM22, STAU1,
ANKRD24, ANKMY1, FGF12, HPS5, CCT8, CYTIP, PTPN13, MAP3K2, OASL, ARHGEF40, NAGK, RNF167, CBLN2, PRIMA1, TRIB2, CCDC117, HIPK3, PNISR, CYP26B1, SYT16, CFAP57, ABLIM3, RDH14, MFSD6, COMMD9,
HIGD2B, CMA1, S100A7A, NUDT1, ZNF169, CPEB1, MVK, EXOC1, BTBD1, PITPNB, PALS1, USP21, RTL4, SLC9B1, KYNU, PGF, MKRN1, STK38, HRH1, SOCS5, BDH2, RPS2, EXOSC4, H2BC9, PSMC5,
HEXA, ZBTB14, PRMT2IP, ZDHHC18, MYH10, AXIN2, ESPNL, NDN, HPCAL4, MPG, GLE1, SH3BP1, PGPEP1L, MPP3, ZMYM4, TLR5, UBE2L3, PPP1R3B, PTGES3, SYNGAP1, CBX7, SIK2, C7orf57, GALK2, ZNF160,
CPEB2, RPL18A, TFEC, GRAP2, DCAF4L1, SNN, AMPH, FUT2, PLAC8, IGKV3D-15, XPO1, ZMYND10, CHIC1, WASHC5, IFT52, SHTN1, RPL24, ASAP2, H2BC5, CDC37, MARS1, DNPEP, UBE2F, CCNQ, ROM1,
UPF2, APBB3, SERPINB10, EXOSC8, RGS5, RANGAP1, PLAC1, KATNAL1, DNAAF6, APAF1, RPL27A, LGALS3, TMEM151A, CNN3, PUM2, STAC3, RGN, FGD1, CLDND1, LRRC31, ATP6V0A4, SPIRE1, TAOK1, PIM3, TFCP2,
USP13, STK39, GAGE2A, ARPC5, SPG21, GSTM1, ZER1, HK2, CD33, NF2, CHCHD6, MMP9, CLBA1, HAUS1, E2F8, SNRNP25, UBAP1, UBE2Z, GJB7, RETREG3, SRP54, GTF2A1L, ENSG00000290315, ABRACL, TADA1,
SPTBN2, NIT2, SINHCAF, MTO1, CHTF18, TPTE, PKIG, YWHAH, UGT3A1, CCDC112, TDRP, AFAP1L2, PCDHGB3, PPP4C, EXOSC10, CNKSR1, SCMH1, SLFN11, LMLN, EIF2B5, EIF4E, PABPC4, ATP6V0B, LHPP, ASNS,
ENSG00000285947, C11orf96, TRIML2, AZIN2, AIMP1, SMYD2, NXT1, DNAJC7, KYAT1, IKBKB, ELOA, CHURC1, LYPD5, OTUD5, ACTR2, ZBED2, GALT, PRDX4, RNF32, MOB1A, TUT1, RPS16, SPTBN1, NAA11, MAPRE1,
OXLD1, ATOH7, SHISA7, G6PD, FAM194C, ADA, FAM184A, STXBP2, TTLL10, GBE1, INTS12, MALT1, LIX1, TRERF1, DOK1, CWF19L2, ZNF394, CELSR2, UBAP2, PLCG1, ENSG00000288684, CRYGD, FANCD2, NR3C1, NLRP2,
ARHGAP5, ANKRD40, MOCS1, CHUK, SLC35F6, CRYGB, SYK, STOX2, SLA, PDE4C, LYPLA2, UBXN6, DDX24, KCNC1, MKRN2, CORO1B, BNIP5, H6PD, RNF25, NME1-NME2, RCHY1, TEX261, SSNA1, KHK, RNF207,
NKAP, GPATCH2L, ACOT9, SMPDL3B, NBPF8, ERI3, EVA1B, DRC8, PIAS1, MEF2B, METTL18, NYAP2, GPS1, SIX4, TRIM4, SPATA1, LYSMD3, KNOP1, STXBP1, EEF1A2, CHST10, PARP14, USP24, WDR81, SPAST,
ALKBH5, DDIAS, EIF3H, GPBP1, HERC3, SYNJ1, TRNAU1AP, GPC5, FARP2, UBE3C, GPX8, HERC2, EFNA2, TMEM125, THAP4, DKK3, TRIM54, SYDE1, PA2G4, TYK2, MYO10, SPAG1, BRD3OS, CLASP2, CDKN3,
SERGEF, PASK, INTU, PGM3, NBPF19, NAPA, PCDHGA7, PAAF1, TMEM74, PIK3C2B, SORD, TCN2, FRMPD3, HYI, ENSG00000271254, DDX25, PCBP2, CRLF3, ORC5, OPN3, EFCAB7, MRPS35, ICAM1, TRIM73, RFWD3,
CCDC124, FXR1, C4orf46, RPS3A, ATAT1, ZNF334, OTUD6A, INO80C, WDR49, ZMYND12, CLIP1, MTR, KIAA0232, NKTR, SHROOM2, ASPRV1, KBTBD4, LEPR, KCNN1, IFITM5, NME9, PSMD8, MAP4, AREL1, RUVBL2,
HECA, SPMAP2, KLHL28, LIPA, DEPDC7, KCNN4, ALMS1, GSTT2, ARPP21, TMEM121, ARHGAP22, BTK, CCDC57, MOCOS, DEF8, LIPE, RBIS, UEVLD, MAT2A, MEX3B, LRRK2, ABLIM1, HPRT1, CREB3L1, SPRY4,
PGRMC2, TEX36, CALM1, RPL10A, BCL2L14, IL31RA, TTBK2, AP3B2, SH3TC1, MROH8, AGO2, SLC39A10, MMUT, CRYZL1, MST1R, DCUN1D1, ASPM, CALB2, MAP7, EVI5L, RNH1, ETFDH, ABHD15, PRR5L, YWHAZ,
DNAJB9, GCLC, TEX9, IL1RN, RPS27A, HSPB6, HES5, UBE2A, COQ9, MYO9B, ZNF480, RPS7, DNAH7, MS4A12, MAP2K2, SH2D5, AGBL2, C1orf94, NUDT4B, TPM3, TRMT44, ARHGAP24, TSPAN31, MSH6, CREB3,
WDR89, FTSJ1, MPI, ACSL6, TRANK1, TAGLN2, AAR2, GPR173, PNPLA8, CAPRIN1, C3orf18, TMSB4X, SNRPD3, RPL3, AIM2, NRIP2, STX19, PLPPR5, BLM, MMP7, SLC25A45, SFSWAP, DUS4L-BCAP29, ZNF678, MIOS,
HMBOX1, TUBD1, NAIF1, VWCE, ATAD5, KANSL1L, CHD4, PXN, MAP3K4, CC2D1A, EDN2, HDAC4, PRF1, DPYSL2, UBA7, SPNS1, ADAT2, AKT1S1, GDAP1, ATRN, SDR39U1, TBC1D4, ANXA2, PTGS2, AHRR,
ITK, LGALS12, CCNB2, CSTB, NBPF11, CRTC1, IFT22, CYP27A1, SETBP1, PCYT1A, SGMS1, UBA3, GPX1, EPAS1, FRMD1, GVQW3, RPL29, SCYL3, IFNLR1, PQBP1, MAGEC2, MFSD2A, DSCAM, PRR13, STAP1,
FBP2, SLC26A6, ZNF582, RPS8, ZNF157, TFEB, TRIM46, SHPRH, ULK1, KANK4, RNF14, CAMKK1, RALGAPA2, RAB1A, NCK1, TYSND1, CHMP5, MTERF4, CAPN1, PCNT, TFG, ARMCX5, BMI1, VPS29, CAP2,
YPEL5, OTOGL, TNIP1, RTCB, BORCS8-MEF2B, CACTIN, MMP16, SLAMF6, CPNE2, SASS6, NFAM1, PIGB, OCRL, PRKAB2, ASPDH, SPRY3, ZNRD2, SHISA9, HPGDS, PRSS21, VPS9D1, MMACHC, SELENON, CACYBP, YBX1,
RBL2, FEZF2, CCDC3, CES2, BTBD16, GRHL3, NDUFA12, CHML, ST7, XPOT, SLC71A2, SRSF8, RIPK4, ALOX12B, LCP2, CFAP157, IRF2, GYG2, HOPX, FGFR1, CDK1, KIAA1958, STEAP3, SLC5A9, CMC2,
PCDHGA5, MXD1, CEMIP2, NGEF, TAF6, DTD1, HDDC3, ST8SIA2, ZNF567, CHAF1A, PAM, NCAPD2, CKS2, PIDD1, KDM5B, SNX10, FLII, GPR157, MTTP, TRIM50, MOB3C, DDX28, GYS1, NEK6, RPAP2,
PLIN4, KDM4B, DUSP3, XPNPEP2, ASCC2, PRICKLE1, TMEM268, SEM1, DLC1, UNKL, ZNF747, FXYD4, ACTN3, ATG4C, SH3GL1, ASL, IQUB, ENSG00000251569, DNAJC9, LAMA4, ARMCX1, GLO1, TPRKB, PABPC3, C1orf35,
FMNL3, SFN, FOXN4, ACO1, BRCA2, MYO1E, OAS1, FKBP14, ADSS2, KEAP1, RGR, TMEM51, CABYR, ACMSD, CSRP3, GGPS1, ZNF503, SLC12A6, DZIP1, FER, LPIN2, WT1, EPS8L1, ARRB2, DCAF12L2,
GTF2E2, MUL1, RNF111, CDC14A, EVPL, PLCD4, ZNF774, NRCAM, AMDHD1, FAS, DPP8, DPP3, MAPK9, CCDC87, PPIP5K1, SYPL2, SQLE, KCNK17, RAPGEF4, ZNF232, RASGRP1, GAGE12H, MAP3K19, SOX30, MAST2,
MAST4, GSTM5, LCP1, SCN3B, SBDS, KCNC4, NACA2, GPR27, KCNH5, C14orf119, SETD2, IL33R, ENSA, LTA4H, MX1, ATXN1, TIA1, SWT1, CCNF, DIS3L, PPP2R5A, GORAB, SKP1, CMIP, AGAP2,
FABP5, RAD51, NCKAP1, C1S, WDR86, LRRC58, DNAJA2, HNF4G, KCNJ18, C8orf88, MIMS2, PAXBP1, COG3, NUDT10, DNAL1, MROH2B, NRL, SNRNP48, SNAP29, ARFGAP3, AP3D1, AKR1C3, TOM1, MAPK3, STUB1,
BEGAIN, ADCK2, S100A1, ARID4B, DRAP1, TCP11L1, TRIM68, ENKUR, SNX17, SCAF1, SUPT6H, NCBP1, ARL11, DCBLD2, UGT3A2, BICC1, NFX1, BANF1, SCLT1, LRIT3, ZDHHC9, FRYL, AMPD2, HSP90AA1, AHSA1,
TRAIP, DHRS11, LARP7, LRRC75A, PRTG, ASCL1, SIGLEC6, NT5C3A, IVNS1ABP, VASH2, FGF23, GTF2A1, PPP2R3B, COMMD4, ZNF776, ZFYVE27, AKTIP, ARPC1B, ACACA, GNMT, EVL, FEZF1, KCNMB4, FUT8, AKNA,
GRHPR, H2BC7, RPS3, NAPEPLD, CRTAP, STK4, GIT1, PEAK1, TNFRSF14, ZNF670, ABCB6, MEX3A, SHMT1, CTNNBL1, TRIM40, MICAL1, IL15RA, THUMPD3, OXSM, NUP85, FAM53B, CEP170, FEM1B, ZFP82, USP48,
PAWR, NBPF12, PSTPIP2, EIF2AK2, DCLK1, PPOX, DHX58, MERTK, GNAI2, WDR59, RNF169, PLEKHA7, IPO9, NQO1, DIABLO, UCHL5, ANKLE1, RET, ARMCX5-GPRASP2, RPL36A-HNRNPH2, ALPL, EIF2AK1, SRPK1, EDARADD, TTLL12,
ACOT12, CDK16, H2BC21, PPP6R1, PDLIM3, IP6K3, METTL16, SHD, AK5, CEP97, C1orf198, EIF2D, RNF114, RNF180, KLHL13, DOCK10, CBLN4, FBXO41, ZCCHC2, PCDHGB6, TNFAIP3, SKIDA1, TRPV3, SMAD4, SMOX,
DAAM2, PARD6A, CCNB1, KLHL38, NME1, TBC1D2B, EIF4ENIF1, RTL6, EIF5AL1, INSYN1, MARK2, C19orf38, GM2A, PRR9, CRX, S100A4, CRYGA, SPATA31H1, TSSC4, LCA5, ATF7, KCTD10, PRKAA1, NCOA4, ZIM2,
HPS6, STRAP, EXOC7, RPL7, ZFAND2B, FTH1, EEF1AKMT4, MYT1, R3HDML, CDC123, ZSCAN9, FRMD8, PCNX3, GNAQ, SULT1E1, GPATCH1, MT-ND3, NPRL3, ASCC1, RGMA, GADL1, DNAH9, STMN3, WDR24, THAP12,
GKAP1, ARAP1, LDHC, SS18, IDH1, CREBL2, ZNF684, TRIP13, MATCAP2, SH3KBP1, NKX1-1, DISP3, DESI1, AHNAK, RPS6KL1, TENT4B, DROSHA, NR6A1, IREB2, NCBP2, SLC35E4, PLEKHG2, HMGA1, ACRBP, SERTAD2,
SAMD12, AP1G1, ZBTB4, ZNF14, CCNI2, ZNF573, GFER, RBMS1, DNAJC6, CCDC110, TAOK2, PTPRS, WBP11, FNDC3A, ADH4, AKT3, PMM2, GP9, IKZF1, DNMBP, NKX2-3, LRRC75B, PXK, PTPA, ABCA8,
RNF13, RGS7, FRK, LECT2, C1QL3, SETD5, RPGRIP1, S100A11, RAB26, FCHO2, PLXNA1, RBM14, ASCC3, FKBP8, FBN2, CFAP43, THBS2, ACVR1B, STARD5, LARP4B, RFPL4AL1, PNCK, PDLIM4, HARS1, LYLDT1,
RRM2, HSP90AB1, ACOT7, SHE, H2BC12L, CPNE9, CAMK2N1, MTA1, AMY1C, ELOF1, SAC3D1, METTL25B, RGS12, ECD, PTGES3L-AARSD1, CPEB3, EIF4G3, PIK3CD, NCCRP1, PRKACA, PRKCB, SDCBP, PPP4R1, KIAA2013, UFC1,
PRR16, SPAG16, ARHGEF28, RGS22, C1QL2, H2BC12, JMJD7, UNC5CL, ZNF646, EIF2A, TREX1, NAA20, UQCC3, TAX1BP1, RNF19B, PHF14, EIF4B, PCDHGA4, PDE2A, CDO1, ALS2, CYFIP2, AUTS2, USP18, MYO19,
CNNM3, IRF1, THEM6, DCBLD1, NTRK1, RHOBTB1, C19orf33, MRPL46, SLX4IP, CES4A, ERCC6L2, TXNIP, RPL18, KRABD3, MTMR10, PABPC1L, GJC2, MLLT3, SETD6, CDCA2, RBM47, TESPA1, TCL1A, TMTC1, NFS1,
THSD1, BBOF1, GBP2, CNTROB, DLEC1, ADH1B, SLK, TANK, SMAD9, ACBD7, APIP, DOCK6, CHN1, GMIP, ZNF280D, ISCU, DIXDC1, GAPVD1, NAPRT, TH, GALK1, ANP32A, SLC46A3, CDC42EP5, DNAJA4,
VWA7, NAP1L2, UBE2B, CEP76, UFSP2, BHLHE22, TRIM41, AKR7A3, WWOX, KLF7, PYM1, MAFB, ARMCX6, GRK2, PIGL, FBXO16, GDPD3, POGZ, LBX1, ENSG00000280571, USP14, ERCC6L, MBD3L2, PTPN2, SMN1,
ICE2, PER1, DUSP14, PPP1R27, SHC1, BAP1, SP4, ZBTB45, DOK3, PSMD9, SOD1, NEGR1, STK36, COQ2, SPACA9, RUNX3, TMEM132E, TMEM40, RARA, JPH4, MYO1F, KRTAP25-1, EEF1G, RAD51AP2, PSMG1,
NRARP, LUZP2, PAFAH1B2, SERBP1, DOLK, C1orf216, SMPD4, DCAF6, CDPF1, THOP1, FKBP6, COMMD3-BMI1, H2BC18, MPIG6B, EHBP1, SNF8, PNP, CFAP53, TOX3, RTF1, EGLN3, INPP5B, RPS19BP1, GPI, OGFOD1,
EVI2A, AKR1B15, KLHDC8A, CASP14, ZKSCAN8, ALDH1L1, DIPK1A, CCDC25, DMXL1, SYNCRIP, BEX3, RAP1GAP, SIRT1, HRAS, GRB14, POU5F1, PLCE1, SPOCD1, ACSS2, DDN, SAPCD2, THEMIS, TANC2, FAM181A, GGN,
ENSG00000284292, OSTM1, RAB3IL1, CTSV, CLNS1A, TBX2, SNX18, RIOK3, POMT2, PTPN4, TUSC2, RBM42, PRKAG1, OSBPL2, NACA, DAZAP1, SLC17A5, RLIM, TMC3, PBX1, NOP9, CNTRL, COL6A1, ZDHHC24, SRD5A3,
CNOT3, PSMA6, LCMT1, MAST1, VAT1L, HERC4, SGCB, LRRC20, NFKBID, PCDHGA9, MMP11, SLC35F1, EFS, ZNF2, CDC73, QTMAN, HHIPL2, NDST2, FHIP2B, DPYSL5, DNAJB5, ZNF546, ERV3-1, LMTK2, ADISSP,
RPS14, C15orf61, ADH7, UCHL1, KLHL41, GNA12, DCLK3, PRDM16, PCOLCE2, AKR1C1, SV2A, CCDC167, CKS1B, ROCK2, PEMT, MYRF, RIPK2, TMCO5A, ANKRD23, RAB32, SLC18B1, CSGALNACT1, ARHGEF1, FBXO43, SNRPD2,
RNF8, TYW3, IL20RA, DHRS7B, MLF1, LARP4, DCAF12L1, BIRC3, ETV3L, CLDN20, LIMK2, CCDC8, HSFX2, MAP1B, PCDHA12, N4BP2L1, SLC9D1, REDIC1, LHX8, CHMP1A, ACKR2, SAP18, ANKRD42, DND1, STAC2,
LASP1, HAO2, GCNT7, RUVBL1, SLC16A4, DHODH, CLP1, CFAP107, CDK5RAP1, APOBEC3H, SERINC1, EFL1, FSD2, PDCD5, HSCB, GALE, CHRNA3, MAPK14, ACTRT3, ASMTL, ACSF2, PLEC, FARSB, GGT6, YWHAE,
PTTG1, HDGFL2, SLC6A13, CD1B, RPL36A, B4GALT3, TMIE, ATP8B2, HS1BP3, MPRIP, PDSS2, PSMD10, SPECC1, GTPBP1, CCDC152, DUS2, EXOC6B, MBD3L4, GPRASP1, TBCEL-TECTA, PTS, RPL14, KSR1, TSC1, LCMT2,
WAS, TUBGCP5, CEP192, EXOC8, MOB3B, ZC3H7B, RRM2B, CCDC177, PRRG2, SPATA4, TUT4, ITGB7, DPF1, FHOD1, SOCS7, TENM3, CNEP1R1, ABTB3, HSFY2, RANGRF, POLA2, PARP10, TRIB1, MSI1, ZNF746,
CTU2, TIGD7, HSH2D, CZIB, CDV3, ZNF263, RPS12, SAXO2, SACK1G, ITGB8, XPNPEP1, DISC1, ILK, PXDNL, KXD1, ENSG00000251537, IFT56, SCIN, PARP9, EIF4G2, EIF3M, TBCC, NBPF15, ST6GALNAC6, MBNL3,
LAMP5, PLAAT5, H2BC13, PSAPL1, C12orf60, KIF21A, CDCA4, PMM1, ALOXE3, POLD1, C19orf73, COL25A1, PDGFC, LARS1, MAGEE1, ATXN2, COMMD1, APRT, PUM1, TSTD1, CDKN1C, MIS18A, ZNF213, EVA1C, MAGEA10,
NEDD8, FASN, SMAD5, HCLS1, KLHL9, SAXO6, ARID3A, IGKV3OR2-268, FYTTD1, WDR41, CHPF2, RPL19, TSR3, KLF6, DNAJC21, ZNF598, OSTF1, CIMIP5, ARL4C, FOXR1, NUDCD1, BCL3, EIF1AX, ATG7, CFAP70,
PTPRH, RB1CC1, RAI14, DOCK4, PRIMPOL, DARS1, LZIC, RUFY1, CYP3A5, PSMB6, DCPH1, SH3BGRL, TLN1, SFT2D1, PRR23B, PARG, DIRAS3, SMAD1, SHC2, NOL3, TBC1D22B, DYNC2I2, CTNND2, ZC3HAV1, OSBPL8,
NPM3, PIR, TNS4, C8orf48, EOGT, KDM5C, NIT1, DFFA, OSBPL3, PFN1, COPS8, WDR11, ABCB4, KAZN, MCTP2, SMYD3, REG3G, SEC14L1, ZNF30, PIK3AP1, BTRC, ZNF609, EFCAB13, TESC, TRAPPC11,
FLNB, HIPK1, RIOK1, UBR4, FAM120A, ANKRD12, IFI27L2, FMO5, KYAT3, NDUFAF1, ACTN1, COQ10A, GMFG, CD207, DNTT, HCCS, DPYSL3, EIF3J, PARD6B, CFAP45, HCK, KRT74, ATF6, STK33, CNOT2,
FEZ1, TXNDC9, RAD54B, RPS11, MPHOSPH9, VSIG4, AGL, SEPTIN8, HOMER2, NME2, KIF20B, OVOL3, URGCP, PRMT5, ARHGAP6, MYBL2, TRIM74, PUDP, BBC3, PDZK1, PNMA1, SMG6, AEBP1, KMT2B, ARL4A,
ANKRD26, ZNF852, GPC1, TTC1, BRAF, HSPA4L, MCM2, SCRN1, PPP1R3C, FBXO31, NOCT, TBL2, KLHL20, AMIGO2, TM2D3, SNAPC2, PRDX2, JPH3, PPP2R5C, ADAMTS20, EPB41, ZDBF2, DBNDD1, NRK, ZBTB37,
MTCL2, MAF1, PPP6R3, LMOD2, FBXO45, SIGLEC8, PER2, SLC19A3, YKT6, ECT2, RIN2, SMIM24, CHD9, RPL30, MYMX, ATP6V1C1, CEP44, SORT1, RIIAD1, PBXIP1, ZNF18, ENO1, IDO2, ASIC3, LSAMP,
KMT2D, TP53, LRCH3, KMT2E, SGSM2, CD3G, ATP11B, COMTD1, TRPC4AP, FLT4, RPL23A, GSK3A, RUSF1, KNTC1, GMPS, TMEM44, NAA35, RPL9, TSNARE1, TRIM15, ATXN10, YBX3, AFAP1, HYCC1, TBX10,
STRN, ASB2, MLX, DEXI, CAVIN2, KLHDC1, ARHGAP27, IL21R, RNF166, SLC22A3, DNAJC8, PPL, ANAPC13, YES1, UNK, VHL, TFDP1, TPH1, STUM, ZNF70, SLC33A1, HUS1B, KALRN, KLHL25, PHLDB2,
NXN, C10orf62, DUSP15, NIBAN2, ADAMTS15, DNAJB4, DDX20, NMRK1, USP45, AFG2A, PITPNA, PSMB7, EIF5, DCTD, PPP1R2B, NR5A1, ENSG00000285547, ABCB11, CSDE1, MAPK4, IL1RAP, AGBL3, PSMD12, TRIO, PPP1R13L,
CUL1, NDRG2, MBD3L5, AIP, BROX, ARHGEF26, TRIM47, MGAT4B, ZSWIM7, SIRAL2, LRRC7, SLC68A1, GNAL, CCDC71L, ZNF516, MCM7, SOCS6, NDUFV1, UGGT1, OTUD7A, AGO3, RAB29, GSTA3, CIAO1, KAT5,
RIOK2, PRKAA2, CDK18, GAGE12F, ZNF260, TAPT1, DDX4, CCDC43, FAM13C, GPR63, IGKV3D-7, RASSF10, GPSM2, KCNQ1, HEATR5B, MTRFR, COPS7A, NRAS, MLKL, GSTM3, PTMA, ADRA1A, FREM2, SCRN3, TSPAN15,
ZFYVE28, CA4, PPP1R13B, RBM14-RBM4, STIL, TGS1, NUDT8, WBP1, RNF151, FBXO7, ZNF236, IRF4, DNAI7, PLXNA3, IGF2BP2, EML4, C1QL4, FMNL1, HIGD2A, DTX3L, TELO2, ECSIT, FXYD1, IL23A, GREB1,
MAPK7, MSS51, SLC34A2, DNAAF5, S100A13, C9orf43, QSER1, NME5, TBC1D9, SPRED2, EFNA5, FMN1, BCL9, FYN, GALNT16, PHF21B, MGA, JPT1, ZNF484, DYNC2I1, TCTA, GNPTG, SLC2A10, ACTL6A, SRM,
RAPSN, N4BP1, COPS9, ANKS4B, FARP1, WRAP53, EFCAB11, OAS3, AXDND1, MAP3K1, HLX, RBM24, MSRA, RTTN, ESD, MON1A, MEA1, POU1F1, ZDHHC21, DYNLT2B, MYOZ2, HAUS2, FAM161B, ZNF282, FAM81A,
IGSF11, SNAI2, KCTD3, DCP1B, NME8, SNRNP200, ADARB2, INPP5A, CDK3, ATXN7L1, ENSG00000286185, DSN1, EMP2, PSMA4, SMAD7, CBR3, TAL2, LRRC25, SLC34A1, HPGD, MOCS2, WBP2, BICDL1, ERH, GMNN,
TCL1B, LRRC57, NRBF2, BRAP, TGM2, FRMD7, TRIM16, BBS4, FXR2, HUWE1, GHR, PHAF1, LAPTM5, ZSCAN32, ACP5, SSH3, PCBP4, ZFP28, ULBP1, GPRASP2, PEF1, ZDHHC15, PCBD1, EIF3CL, PKN2,
SH3BGR, S100A14, GEMIN5, ENSG00000272772, MTMR3, P4HTM, MTPN, ARCN1, S100G, PRKCI, PTEN, DYNC2H1, ERBB2, IGF2BP3, TMIGD1, CCDC144A, MORC2, KLHL36, RAPH1, C6orf58, PRKCD, KDM1A, FBXO3, TACC2, PLAAT3,
MTURN, EXPH5, MED21, RPS6, AKR1D1, AAAS, NKX2-6, ARMC5, INA, C16orf46, MVD, TMEM82, NOTO, BUB1, DOCK3, NLRP1, CDKN2B, CAMTA2, SACK1A, OBI1, UACA, KRT2, IGKV3D-11, C9orf72, TDRD3,
ZNF322, CHM, GNAS, S100A9, GDPGP1, TSNAX, KIF2A, MTERF3, BFSP1, PPP2R2C, LSMEM1, ARHGEF12, RANBP2, FBXW12, MAP3K14, MYB, ARMH1, FCHSD1, ABR, ARGLU1, DRG2, DYRK1A, KLHDC8B, FADD, KLRB1,
CRKL, MICALL1, DAPK3, RNF145, CALHM2, KLF11, EDF1, RBM18, ESYT2, LYRM2, PPP5C, POLR1A, PGD, MAPK8IP3, DLGAP5, ZNF251, NFATC2, GAGE12G, TBC1D15, GLYR1, SALL1, KDM8, CAPRIN2, RPS10, CAMK1G,
MTOR, ARHGAP45, METTL5, RPSA, TMEM134, USP9X, RPL26, PTPN12, FLAD1, SOCS3, KIF7, CDC42EP2, BLVRA, DDX1, MCOLN1, EVC, DNAAF2, UBE2R2, ABCF2, ZC2HC1A, CD300A, AMY1A, GRAMD1C, MAP7D2, KAT7,
PRR3, PIK3R5, PKD2L1, PCDHGA12, TEDC1, KMT2C, STON1-GTF2A1L, ZNF318, FKBP4, AMMECR1L, EIF4G1, ENSG00000269035, PIGX, SULT2A1, CAPZA2, DHRS1, SENP7, RAX2, ZFAND1, FGD3, SERINC5, CCSER2, TGFBR3, SLFNL1, H2BC6,
CCNG2, NUDT11, CEP120, YWHAG, THAP10, CNGB1, STARD10, NKX2-5, PPP1R12A, COX10, CDCA3, NAA16, CATSPERZ, MLF2, IGKV3D-20, RUMY2, FAM241B, KIF2C, TENT2, MBTPS2, OTUD6B, AMER3, HPF1, PLCG2, SNX15,
NECAB1, TBCB, SEC23A, ERVMER34-1, ANP32E, OLFM4, LAMTOR5, DALRD3, NFKB1, KPNA2, CCDC13, MYO5A, S100A6, GSR, SLC25A12, DMKN, TGDS, EPHX2, ABCF1, TPT1, PNPT1, PCDH11Y, SERPINA10, DDX3X, ERAL1,
CLCN5, PDCD6, PPARGC1A, PUS3, CRAMP1, RMI2, S100PBP, ZCCHC7, MAGEA4, LMO7, PSMC4, NLRP10, TSC22D2, LIMS1, RBM46, AAMDC, HNRNPLL, DUS4L, CYP3A43, SRBD1, S100A16, EIF2S1, MARCHF7, FAM110A, HORMAD2,
PRR23C, ADGRF3, CUTC, BACC1, LSM1, CHMP2A, GSX1, PSD3, HDX, EEIG2, BICRAL, CXXC5, CTTNBP2NL, CEP162, SLC16A13, WDCP, MCUB, DZIP1L, HCFC2, CCDC138, MDN1, NANOS3, AK7, IGKV3-15, AKAP13,
HOMER1, CCDC24, SPATA17, E2F7, ACOX2, CHST15, PSMC6, RPL36, SPMIP3, GPAA1, DEDD, AHR, PARVA, PPP1R3D, GCH1, NUDCD3, HSFX1, AKR1E2, DORIP1, ZNF32, BTN3A3, ADRA2B, VWDE, SHOC2, MED27,
CSNK1D, PAICS, MLC1, NPEPPS, CYRIB, ITPA, MTHFS, PCDHA4, ANKIB1, LILRA6, DRC12, CLCN2, SMUG1, GNAI1, DDI2, ENSG00000260836, ANTKMT, TXNL4B, DUSP10, MDM2, DOK6, TSPY4, LIF, TFE3, RAB3A,
PTPN11, FDPS, UPF1, FAM193A, SPDL1, C4orf54, EFR3B, TTC23, ARHGAP18, LZTS2, CDKN1B, AMY1B, MARK4, NBPF14, DMPK, GIPC2, MCTS2, VASH1, MME, EIF4A2, SPATC1L, CSNK1G1, RP2, DTX2, MACO1,
H2BC10, CARMIL1, ZNF660, PIEZO2, APOO, MED17, SNX5, CASP4, NIBAN1, AKR7L, VAV1, PCDHGA2, RBPMS, FLACC1, ELMOD2, JAK3, HSPA12A, SMC4, PRKACG, NELFCD, GABPB2, LRRC1, YDJC, TIFA, ZKSCAN7,
ARHGDIA, MBNL1, USP26, NRAP, VAC14, ZNF785, SNW1, SLC4A7, CCDC74B, LRRC14B, MBOAT7, DHX30, VWA5B1, PER3, PIK3R1, DUSP1, WDSUB1, APBB1IP, SRMS, APPL1, ZC3H7A, TRIM11, NUDT3, DDX3Y, SLC15A1,
CC2D2B, EDNRA, FBXO21, ZNF445, ARSF, NAA25, FKBP15, SLAIN2, STAT3, SPRY1, RHOQ, FAM221A, PRPF6, ZSCAN22, USP51, CASKIN1, SPMIP4, TTC31, TNFRSF21, COL6A2, NRIP3, SNX30, ATP23, DLX1, ZNF175,
TTC3, LCLAT1, ADARB1, URI1, AK1, ATP8B4, BCL10, TEKTIP1, CASP1, LARP1B, CEP85, CALCOCO2, ANP32B, ORC2, DRD1, PRKAB1, SPRYD3, NWD1, PYGO1, GAGE12E, AIMP2, CHST2, ECM1, NEK4, B4GALNT4,
ZBTB9, WDR54, TRIM26, SRGAP3, TERT, IKBKG, ZNF548, GRIP2, EIF1AD, TMEM187, STIMATE, KANSL2, FER1L6, STRADA, RPS17, WLS, ARL14EP, EPGN, TPM4, CCDC88B, RPS23, RASSF2, NBPF4, LRRK1, MSANTD1,
SH2D3C, LDB3, SLCO4C1, SSTR2, GLIS1, RARS1, ULK4, TRIM49D1, DDX55, POLB, ICAM2, SNAP91, NLRP14, HSPB9, NDC80, SRP19, MAMDC4, SYT17, TXNRD2, CPD, NBR1, DCTN6, AMOTL1, CIB2, TSPYL5,
STAB1, GRAMD2B, STAM2, GLOD4, MYO5C, SMG7, HTATIP2, EIF4EBP1, ARHGEF5, UBXN1, CCDC7, DRC9, ENSG00000268465, SMS, TLR2, SH3GLB2, CDKN2C, NANP, S100A3, PWP2, PCDHGA6, WDR6, BCCIP, POLE3, ANKRD11,
DNAJC24, DDR1, EIF3G, TRAF2, PSTPIP1, C2orf66, RFX3, FABP2, SYCE1, SKP2, FAT4, WDR26, PPP1CC, XPNPEP3, ATP6V1A, TTBK1, LRCH1, PRKCA, CIT, NT5C, RPL34, NPDC1, RPE, C11orf21, C1R,
PGM1, PRR22, ENSG00000286235, HDAC3, CDCA7L, KIFC2, SDSL, TDO2, FAM111B, RNF214, NRBP1, NECTIN3, MCMBP, ADAM17, PLOD2, RPS27, FSTL1, C19orf12, COMMD5, SLC5A11, SLC4A2, ILRUN, KLF12, IFT122, NEDD4

Gene class: Cytosol (subcellular location)
